Thoracic dysplasia
Homo sapiens, Human Phenotype Ontology gene annotations

Identifier: HP:0006644
Parent terms: is a Abnormal rib cage morphology

Genes with this phenotype in their diseases (7):
- NEK1 (NIMA related kinase 1): short-rib thoracic dysplasia 6 with or without polydactyly (OMIM:263520)
- DYNC2I2 (dynein 2 intermediate chain 2): short-rib thoracic dysplasia 11 with or without polydactyly (OMIM:615633)
- IFT172 (intraflagellar transport 172): short-rib thoracic dysplasia 10 with or without polydactyly (OMIM:615630)
- WDR19 (WD repeat domain 19): asphyxiating thoracic dystrophy 5 (OMIM:614376)
- DYNC2I1 (dynein 2 intermediate chain 1): short-rib thoracic dysplasia 8 with or without polydactyly (OMIM:615503)
- WDR35 (WD repeat domain 35): short-rib thoracic dysplasia 7 with or without polydactyly (OMIM:614091)
- FGF4 (fibroblast growth factor 4): Short-Rib Thoracic Dysplasia 22 without Polydactyly (OMIM:621260, 1/3)
